GO term: negative regulation of lncRNA transcription
Species: Mus musculus
Database: Gene Ontology annotations
Description: Any process that decreases the frequency, rate or extent of the synthesis of a lncRNA.
Identifier: GO:0140744
Parent terms: is a negative regulation of DNA-templated transcription; is a regulation of lncRNA transcription
Regulates: negatively regulates lncRNA transcription
Aspect: biological process
Evidence codes: IDA direct assay; IEA electronic annotation; ISO sequence orthology

Genes annotated directly (2):
- Wdr82 (WD repeat domain containing 82): involved in, IDA PMID:33767452; IEA; ISO
- Zc3h4 (zinc finger CCCH-type containing 4): involved in, IDA PMID:33767452; IEA; ISO
